# cxcl2

Organism: Homo sapiens
Source: Harmonizome dataset GeneRIF Biological Term Annotations
Set type: biological term
Association: gene-biological term associations from literature-supported statements describing functions of genes
Measurement: association by literature curation

chemokine (C-X-C motif) ligand 2. This antimicrobial gene is part of a chemokine superfamily that encodes secreted proteins involved in immunoregulatory and inflammatory processes. The superfamily is divided into four subfamilies based on the arrangement of the N-terminal cysteine residues of the mature peptide. This chemokine, a member of the CXC subfamily, is expressed at sites of inflammation and may suppress hematopoietic progenitor cell proliferation. [provided by RefSeq, Sep 2014] (NCBI Entrez Gene Database, 2920)

Genes (12):
- CCL2 (C-C motif chemokine ligand 2)
- CXCL1 (C-X-C motif chemokine ligand 1)
- CXCL10 (C-X-C motif chemokine ligand 10)
- CXCL2 (C-X-C motif chemokine ligand 2)
- CXCL3 (C-X-C motif chemokine ligand 3)
- CXCL8 (C-X-C motif chemokine ligand 8)
- ICAM1 (intercellular adhesion molecule 1)
- IL1A (interleukin 1 alpha)
- IL1B (interleukin 1 beta)
- IL1RN (interleukin 1 receptor antagonist)
- ITGB2 (integrin subunit beta 2)
- S100A9 (S100 calcium binding protein A9)
